negative regulation of cardiac epithelial to mesenchymal transition
Homo sapiens, Gene Ontology annotations

Any process that stops or decreases the rate, frequency or extent of cardiac epithelial to mesenchymal transition, a transition where a cardiac epithelial cell loses apical/basolateral polarity, severs intercellular adhesive junctions, degrades basement membrane components and becomes a migratory mesenchymal cell.

Identifier: GO:0062044
Parent terms: is a negative regulation of epithelial to mesenchymal transition; is a regulation of cardiac epithelial to mesenchymal transition
Regulates: negatively regulates cardiac epithelial to mesenchymal transition
Child terms with annotated genes: negative regulation of epithelial to mesenchymal transition involved in endocardial cushion formation (1)
Aspect: biological process
Evidence codes: IDA direct assay; IEA electronic annotation; ISS sequence or structural similarity

Genes annotated directly (3):
- MIR19B1 (microRNA 19b-1): acts upstream of, IDA (occurs in fibroblast of cardiac tissue) PMID:27098600
- NOG (noggin): involved in, ISS; IEA
- MIR19A (microRNA 19a): acts upstream of, IDA (occurs in fibroblast of cardiac tissue) PMID:27098600

Further genes annotated to more specific terms (1):
- TGFB2 (transforming growth factor beta 2)
